Organism: Homo sapiens
Source: Probes & Drugs

Targets (4):
- ADRA2A (adrenoceptor alpha 2A): biochemical pActivity 6.22
- ADRA2B (adrenoceptor alpha 2B): biochemical pActivity 6.22
- ADRA2C (adrenoceptor alpha 2C): biochemical pActivity 6.22
- TAAR1 (trace amine associated receptor 1): cellular pActivity 6.07

Compound: PD180118
